endocytic hemoglobin import into cell
Mus musculus, Gene Ontology annotations

The directed movement of hemoglobin into a cell by receptor-mediated endocytosis.

Identifier: GO:0020028
Synonyms: haemoglobin uptake; hemoglobin uptake
Parent terms: is a receptor-mediated endocytosis; is a protein transport; is a protein localization to organelle; is a establishment of protein localization to organelle
Aspect: biological process
Evidence codes: ISO sequence orthology

Genes annotated directly (2):
- Lrp2 (low density lipoprotein receptor-related protein 2): involved in, ISO
- Cubn (cubilin): involved in, ISO
